CD1C+_B dendritic cell, Blood
Homo sapiens, CellMarker 2.0

Cell Ontology: CL:0001056
Papers: Single-cell RNA-seq reveals new types of human blood dendritic cells, monocytes, and progenitors. Science (New York, N.Y.) 2017 (PMID 28428369)
Tissue: Blood
Condition: normal

Marker genes (59):
- ADAM15 (ADAM metallopeptidase domain 15): single-cell sequencing (PMID 28428369)
- S100A9 (S100 calcium binding protein A9): single-cell sequencing (PMID 28428369)
- CREB5 (cAMP responsive element binding protein 5): single-cell sequencing (PMID 28428369)
- CARD19 (caspase recruitment domain family member 19): single-cell sequencing (PMID 28428369)
- ANXA1 (annexin A1): single-cell sequencing (PMID 28428369)
- CSTA (cystatin A): single-cell sequencing (PMID 28428369)
- LMNA (lamin A/C): single-cell sequencing (PMID 28428369)
- PID1 (phosphotyrosine interaction domain containing 1): single-cell sequencing (PMID 28428369)
- IL1B (interleukin 1 beta): single-cell sequencing (PMID 28428369)
- EREG (epiregulin): single-cell sequencing (PMID 28428369)
- CES1 (carboxylesterase 1): single-cell sequencing (PMID 28428369)
- NFE2 (nuclear factor, erythroid 2): single-cell sequencing (PMID 28428369)
- NAIP (NLR family apoptosis inhibitory protein): single-cell sequencing (PMID 28428369)
- MIR23AHG (miR-23a/27a/24-2 cluster host gene): single-cell sequencing (PMID 28428369)
- FCN1 (ficolin 1): single-cell sequencing (PMID 28428369)
- RAB27A (RAB27A, member RAS oncogene family): single-cell sequencing (PMID 28428369)
- BST1 (bone marrow stromal cell antigen 1): single-cell sequencing (PMID 28428369)
- NOD2 (nucleotide binding oligomerization domain containing 2): single-cell sequencing (PMID 28428369)
- FCER1A (Fc epsilon receptor Ia): single-cell sequencing (PMID 28428369)
- FPR1 (formyl peptide receptor 1): single-cell sequencing (PMID 28428369)
- VCAN (versican): single-cell sequencing (PMID 28428369)
- SLC2A3 (solute carrier family 2 member 3): single-cell sequencing (PMID 28428369)
- MGST1 (microsomal glutathione S-transferase 1): single-cell sequencing (PMID 28428369)
- RETN (resistin): single-cell sequencing (PMID 28428369)
- AOAH (acyloxyacyl hydrolase): single-cell sequencing (PMID 28428369)
- PTAFR (platelet activating factor receptor): single-cell sequencing (PMID 28428369)
- HNMT (histamine N-methyltransferase): single-cell sequencing (PMID 28428369)
- S100A8 (S100 calcium binding protein A8): single-cell sequencing (PMID 28428369)
- HBEGF (heparin binding EGF like growth factor): single-cell sequencing (PMID 28428369)
- ASGR1 (asialoglycoprotein receptor 1): single-cell sequencing (PMID 28428369)
- IL27RA (interleukin 27 receptor subunit alpha): single-cell sequencing (PMID 28428369)
- NLRP12 (NLR family pyrin domain containing 12): single-cell sequencing (PMID 28428369)
- NR4A2 (nuclear receptor subfamily 4 group A member 2): single-cell sequencing (PMID 28428369)
- TREM1 (triggering receptor expressed on myeloid cells 1): single-cell sequencing (PMID 28428369)
- CD14 (CD14 molecule): single-cell sequencing (PMID 28428369)
- DQ575504: single-cell sequencing (PMID 28428369)
- MPP7 (MAGUK p55 scaffold protein 7): single-cell sequencing (PMID 28428369)
- CES1P1 (carboxylesterase 1 pseudogene 1): single-cell sequencing (PMID 28428369)
- CD163 (CD163 molecule): single-cell sequencing (PMID 28428369)
- MNDA (myeloid cell nuclear differentiation antigen): single-cell sequencing (PMID 28428369)
- CD1D (CD1d molecule): single-cell sequencing (PMID 28428369)
- CD36 (CD36 molecule (CD36 blood group)): single-cell sequencing (PMID 28428369)
- LAT2 (linker for activation of T cells family member 2): single-cell sequencing (PMID 28428369)
- STING1 (stimulator of interferon response cGAMP interactor 1): reported as TMEM173; single-cell sequencing (PMID 28428369)
- IL1RN (interleukin 1 receptor antagonist): single-cell sequencing (PMID 28428369)
- CSF3R (colony stimulating factor 3 receptor): single-cell sequencing (PMID 28428369)
- NLRP3 (NLR family pyrin domain containing 3): single-cell sequencing (PMID 28428369)
- RNASE2 (ribonuclease A family member 2): single-cell sequencing (PMID 28428369)
- ITGA5 (integrin subunit alpha 5): single-cell sequencing (PMID 28428369)
- F13A1 (coagulation factor XIII A chain): single-cell sequencing (PMID 28428369)
- MICAL2 (microtubule associated monooxygenase, calponin and LIM domain containing 2): single-cell sequencing (PMID 28428369)
- CLEC10A (C-type lectin domain containing 10A): single-cell sequencing (PMID 28428369)
- S100A12 (S100 calcium binding protein A12): single-cell sequencing (PMID 28428369)
- MTMR11 (myotubularin related protein 11): single-cell sequencing (PMID 28428369)
- PLBD1 (phospholipase B domain containing 1): single-cell sequencing (PMID 28428369)
- RAB3D (RAB3D, member RAS oncogene family): single-cell sequencing (PMID 28428369)
- IL13RA1 (interleukin 13 receptor subunit alpha 1): single-cell sequencing (PMID 28428369)
- LYZ (lysozyme): single-cell sequencing (PMID 28428369)
- SMN1 (survival of motor neuron 1, telomeric): reported as SMA; single-cell sequencing (PMID 28428369)
